Organism: Homo sapiens
Source: Harmonizome dataset CTD Gene-Chemical Interactions
Set type: chemical
Association: gene-chemical associations by manual literature curation
Measurement: association by literature curation

Genes (17):
ADRA1A, ADRA1B, ADRA1D, ADRA2A, CASP3, CASP7, GGT1, KCNH2, MAPK1, MAPK3, PYGL, REN, SLC22A2, SLC22A3, SULT1A1, SULT1A3, TNF

Gene list: Phentolamine
Link: http://ctdbase.org/detail.go?type=chem&acc=D010646
